Disease: mitral valve insufficiency
Species: Danio rerio
Database: Alliance of Genome Resources disease annotations
Description: Backflow of blood from the LEFT VENTRICLE into the LEFT ATRIUM due to imperfect closure of the MITRAL VALVE. This can lead to mitral valve regurgitation.
Identifier: DOID:11502
Synonyms: congenital insufficiency of mitral valve; congenital mitral insufficiency; congenital mitral malformation; congenital mitral regurgitation; mitral incompetence; mitral insufficiency
Parent terms: is a mitral valve disease
Evidence codes: IEA electronic annotation

Associated genes (1):
- map3k7 (mitogen-activated protein kinase kinase kinase 7): implicated via orthology, IEA based on MAP3K7 (Hsa)
